# regulation of parathyroid hormone secretion

Organism: Mus musculus
Source: Gene Ontology annotations
Aspect: biological process
Evidence codes: IMP mutant phenotype

Any process that modulates the frequency, rate or extent of parathyroid hormone secretion.

Genes annotated directly (1):
- Gnas (GNAS complex locus): acts upstream of or within, IMP PMID:15811946

Further genes annotated to more specific terms (4):
Vdr Fgfr4 Cyp27b1 Fgfr1

Identifier: GO:2000828
Synonyms: regulation of parathormone secretion; regulation of parathyrin secretion; regulation of PTH secretion
Parent terms: is a regulation of endocrine process; is a regulation of hormone secretion
Regulates: regulates parathyroid hormone secretion
Child terms with annotated genes: positive regulation of parathyroid hormone secretion (4)
